PDK4 (Homo sapiens): relations recorded in curated interaction databases

PDK4 interacts with AIP (IntAct/BioGRID) [PMID 32707033]; AK2 (IntAct/BioGRID) [PMID 32707033]; CAD (IntAct/BioGRID) [PMID 32707033]; CCT2 (IntAct/BioGRID) [PMID 32707033]; CCT3 (IntAct/BioGRID) [PMID 32707033]; CCT4 (IntAct/BioGRID) [PMID 32707033]; CCT5 (IntAct/BioGRID) [PMID 32707033]; CCT6A (IntAct/BioGRID) [PMID 32707033]; CCT7 (IntAct/BioGRID) [PMID 32707033]; CCT8 (IntAct/BioGRID) [PMID 32707033]; CNOT1 (IntAct/BioGRID) [PMID 32707033]; CNOT10 (IntAct/BioGRID) [PMID 32707033]; CNOT11 (IntAct/BioGRID) [PMID 32707033]; CNOT2 (IntAct/BioGRID) [PMID 32707033]; CNOT3 (IntAct/BioGRID) [PMID 32707033]; CNOT6L (IntAct/BioGRID) [PMID 32707033]; CNOT7 (IntAct/BioGRID) [PMID 32707033]; COA7 (IntAct/BioGRID) [PMID 32707033]; CPSF6 (IntAct/BioGRID) [PMID 32707033]; DNAJC10 (IntAct/BioGRID) [PMID 32707033]; DOK2 (BioGRID) [PMID 33961781]; FRK (IntAct/BioGRID) [PMID 32707033]; GCN1 (IntAct/BioGRID) [PMID 32707033]; GNLY (HPRD) [PMID 11978179]; GYS1 (IntAct/BioGRID) [PMID 32707033].
PDK4 interacts with HNF4A (BIND) [PMID 14988562]; HSP90AA1 (IntAct/BioGRID) [PMID 32707033]; HSP90AB1 (IntAct/BioGRID) [PMID 32707033]; LONP1 (IntAct/BioGRID) [PMID 32707033]; MMS19 (IntAct/BioGRID) [PMID 32707033]; NARS2 (IntAct/BioGRID) [PMID 28514442, 33961781]; NOP53 (IntAct/BioGRID) [PMID 32707033]; NUP188 (IntAct/BioGRID) [PMID 32707033]; PDHA1 (IntAct/HPRD) [PMID 12676647, 19081061, 27505672]; PDK1 (BioGRID) [PMID 28514442, 33961781]; PDK2 (IntAct/BioGRID) [PMID 28514442, 33961781]; PDK3 (IntAct/BioGRID) [PMID 28514442, 32707033, 33961781]; PFDN5 (IntAct/BioGRID) [PMID 32707033]; PLEKHF2 (IntAct/BioGRID) [PMID 32296183]; POLR2B (IntAct/BioGRID) [PMID 32707033]; PTGES3 (IntAct/BioGRID) [PMID 32707033]; PYCR2 (IntAct/BioGRID) [PMID 32707033]; RPAP1 (IntAct/BioGRID) [PMID 32707033]; SEC16A (IntAct/BioGRID) [PMID 32707033]; TAF1 (BIND) [PMID 12808131]; TCP1 (IntAct/BioGRID) [PMID 32707033]; THRAP3 (IntAct/BioGRID) [PMID 30021884]; TRIM63 (BioGRID/HPRD) [PMID 18468620]; TTN (IntAct/BioGRID) [PMID 32707033]; UHMK1 (IntAct/BioGRID) [PMID 32707033].
PDK4 interacts with XPO1 (IntAct/BioGRID) [PMID 32707033]; YME1L1 (IntAct/BioGRID) [PMID 32707033].